Organism: Mus musculus
Source: miEAA, NPInter mature

microRNAs (3):
- mmu-miR-673-3p
- mmu-miR-324-3p
- mmu-miR-3474

microRNA set: Mkrn1
